BL2268 (TDP1)
Homo sapiens, Harmonizome dataset NURSA Protein Complexes

Set type: protein complex
Association: protein-protein complex associations by identification of protein in complex recovered using IP-MS
Measurement: protein complex by immuno-precipitation followed by mass spectrometry

Genes (76):
- ACTG1 (actin gamma 1)
- ACTG2 (actin gamma 2, smooth muscle)
- ADAD2 (adenosine deaminase domain containing 2)
- ANLN (anillin, actin binding protein)
- ANXA2 (annexin A2)
- API5 (apoptosis inhibitor 5)
- ARFGAP2 (ARF GTPase activating protein 2)
- ARHGAP35 (Rho GTPase activating protein 35)
- ARPIN (actin related protein 2/3 complex inhibitor)
- C4B (complement C4B (Chido/Rodgers blood group))
- CCT4 (chaperonin containing TCP1 subunit 4)
- CCT5 (chaperonin containing TCP1 subunit 5)
- COQ6 (coenzyme Q6, monooxygenase)
- DCD (dermcidin)
- DDB1 (damage specific DNA binding protein 1)
- DDX17 (DEAD-box helicase 17)
- DDX3Y (DEAD-box helicase 3 Y-linked)
- DDX5 (DEAD-box helicase 5)
- DSC3 (desmocollin 3)
- DSP (desmoplakin)
- DYNLL2 (dynein light chain LC8-type 2)
- EEF1A1 (eukaryotic translation elongation factor 1 alpha 1)
- EML3 (EMAP like 3)
- FEN1 (flap structure-specific endonuclease 1)
- GAPDH (glyceraldehyde-3-phosphate dehydrogenase)
- GTF2I (general transcription factor IIi)
- H4C1 (H4 clustered histone 1)
- HDAC1 (histone deacetylase 1)
- HIP1R (huntingtin interacting protein 1 related)
- HNRNPK (heterogeneous nuclear ribonucleoprotein K)
- HNRNPU (heterogeneous nuclear ribonucleoprotein U)
- HSP90AB1 (heat shock protein 90 alpha family class B member 1)
- HSPA1B (heat shock protein family A (Hsp70) member 1B)
- HSPA1L (heat shock protein family A (Hsp70) member 1 like)
- HSPA2 (heat shock protein family A (Hsp70) member 2)
- HSPA5 (heat shock protein family A (Hsp70) member 5)
- HSPA6 (heat shock protein family A (Hsp70) member 6)
- HSPA8 (heat shock protein family A (Hsp70) member 8)
- HSPB1 (heat shock protein family B (small) member 1)
- ICE1 (interactor of little elongation complex ELL subunit 1)
- IGFBP3 (insulin like growth factor binding protein 3)
- JUP (junction plakoglobin)
- KCTD3 (potassium channel tetramerization domain containing 3)
- KDM1A (lysine demethylase 1A)
- KDM4C (lysine demethylase 4C)
- KPNB1 (karyopherin subunit beta 1)
- LGALS7B (galectin 7B)
- LMNA (lamin A/C)
- LOC643355
- LRRC63 (leucine rich repeat containing 63)
- LYZ (lysozyme)
- MATR3 (matrin 3)
- MRPL55 (mitochondrial ribosomal protein L55)
- MSH2 (mutS homolog 2)
- MYH9 (myosin heavy chain 9)
- NUMA1 (nuclear mitotic apparatus protein 1)
- PARP1 (poly(ADP-ribose) polymerase 1)
- PCBP1 (poly(rC) binding protein 1)
- PCBP2 (poly(rC) binding protein 2)
- PCMT1 (protein-L-isoaspartate (D-aspartate) O-methyltransferase)
- POLDIP3 (DNA polymerase delta interacting protein 3)
- PTBP1 (polypyrimidine tract binding protein 1)
- RPLP0 (ribosomal protein lateral stalk subunit P0)
- S100A7 (S100 calcium binding protein A7)
- S100A8 (S100 calcium binding protein A8)
- S100A9 (S100 calcium binding protein A9)
- SFN (stratifin)
- SWT1 (SWT1 RNA endoribonuclease homolog)
- TANC2 (tetratricopeptide repeat, ankyrin repeat and coiled-coil containing 2)
- TNN (tenascin N)
- TOP2A (DNA topoisomerase II alpha)
- TUBA3E (tubulin alpha 3e)
- TUBB (tubulin beta class I)
- TUBB2A (tubulin beta 2A class IIa)
- TUBB4B (tubulin beta 4B class IVb)
- TUBB6 (tubulin beta 6 class V)
